prostatitis
Homo sapiens, DisGeNET, all sources

UMLS: C0033581
Class: Disease or Syndrome

Score 0.3 or more (1):
- IL10 (interleukin 10)

Score 0.1 to 0.3 (16):
PTGS2, NQO1, DNMT3A, DNMT3B, CXCL1, SMAD4, CCL11, CXCL6, KLK3, BTK, CTLA4, HGD, HLA-DPA1, HLA-DPB1, PRTN3, PTPN22

Score below 0.1, mostly text-mined (69):
- ACP3 (acid phosphatase 3)
- IL17A (interleukin 17A)
- MT-CO2 (mitochondrially encoded cytochrome c oxidase II)
- MTCO2P12 (MT-CO2 pseudogene 12)
- AMBP (alpha-1-microglobulin/bikunin precursor)
- GHRH (growth hormone releasing hormone)
- PLAG1 (PLAG1 zinc finger)
- PROS1 (protein S)
- TBCA (tubulin folding cofactor A)
- TLR4 (toll like receptor 4)
- TRPV1 (transient receptor potential cation channel subfamily V member 1)
- DYNLL1 (dynein light chain LC8-type 1)
- NPEPPS (aminopeptidase puromycin sensitive)
- PSAT1 (phosphoserine aminotransferase 1)
- AIRE (autoimmune regulator)
- AR (androgen receptor)
- BGLAP (bone gamma-carboxyglutamate protein)
- RUNX2 (RUNX family transcription factor 2)
- MS4A1 (membrane spanning 4-domains A1)
- CLU (clusterin)
- CPOX (coproporphyrinogen oxidase)
- CTNNB1 (catenin beta 1)
- CYP19A1 (cytochrome P450 family 19 subfamily A member 1)
- ESR1 (estrogen receptor 1)
- ESR2 (estrogen receptor 2)
- GABPA (GA binding protein transcription factor subunit alpha)
- GPER1 (G protein-coupled estrogen receptor 1)
- HADHA (hydroxyacyl-CoA dehydrogenase trifunctional multienzyme complex subunit alpha)
- HADHB (hydroxyacyl-CoA dehydrogenase trifunctional multienzyme complex subunit beta)
- HIF1A (hypoxia inducible factor 1 subunit alpha)
- HLA-DRB1 (major histocompatibility complex, class II, DR beta 1)
- HP (haptoglobin)
- HRC (histidine rich calcium binding protein)
- IL1B (interleukin 1 beta)
- IL6 (interleukin 6)
- CXCL8 (C-X-C motif chemokine ligand 8)
- IL15 (interleukin 15)
- NFE2L2 (NFE2 like bZIP transcription factor 2)
- NGF (nerve growth factor)
- NOS2 (nitric oxide synthase 2)
- NPHS1 (NPHS1 adhesion molecule, nephrin)
- NPR1 (natriuretic peptide receptor 1)
- PAEP (progestagen associated endometrial protein)
- SERPINF1 (serpin family F member 1)
- MAPK3 (mitogen-activated protein kinase 3)
- PTPN6 (protein tyrosine phosphatase non-receptor type 6)
- CCL2 (C-C motif chemokine ligand 2)
- SULT2A1 (sulfotransferase family 2A member 1)
- TGFB1 (transforming growth factor beta 1)
- TLR2 (toll like receptor 2)
- TMPO (thymopoietin)
- TRAF2 (TNF receptor associated factor 2)
- VEGFA (vascular endothelial growth factor A)
- ZAP70 (zeta chain of T cell receptor associated protein kinase 70)
- SOCS3 (suppressor of cytokine signaling 3)
- ADAMTS2 (ADAM metallopeptidase with thrombospondin type 1 motif 2)
- CYSLTR1 (cysteinyl leukotriene receptor 1)
- SMUG1 (single-strand-selective monofunctional uracil-DNA glycosylase 1)
- ARIH1 (ariadne RBR E3 ubiquitin protein ligase 1)
- FOXP1 (forkhead box P1)
- HTRA2 (HtrA serine peptidase 2)
- IL21R (interleukin 21 receptor)
- PCA3 (prostate cancer associated 3)
- KRT20 (keratin 20)
- MMP26 (matrix metallopeptidase 26)
- TLR10 (toll like receptor 10)
- RICTOR (RPTOR independent companion of MTOR complex 2)
- NANOS2 (nanos C2HC-type zinc finger 2)
- AFA1 (Alopecia, androgenetic)
